# branched-chain 2-oxo acid dehydrogenase activity

Organism: Dictyostelium discoideum
Source: Gene Ontology annotations
Aspect: molecular function
Evidence codes: IEA electronic annotation; ISS sequence or structural similarity

Catalysis of the reaction: N(6)-[(R)-lipoyl]-L-lysyl-[dihydrolipoyllysine-residue (2-methylpropanoyl)transferase] + 3-methyl-2-oxobutanoate + H+ = N(6)-[(R)-S(8)-2-methylpropanoyldihydrolipoyl]-L-lysyl-[dihydrolipoyllysine-residue (2-methylpropanoyl)transferase] + CO2. Also acts on 4-methyl-2-oxopentanoate and (S)-3-methyl-2-oxopentanoate, so that it acts on the 2-oxo acids that derive from the action of transaminases on valine, leucine and isoleucine.

Genes annotated directly (2):
- bkdA (3-methyl-2-oxobutanoate dehydrogenase): enables, IEA; ISS
- bkdB (3-methyl-2-oxobutanoate dehydrogenase): enables, IEA; ISS

Identifier: GO:0003863
Parent terms: is a oxidoreductase activity, acting on the aldehyde or oxo group of donors, disulfide as acceptor
